Organism: Gallus gallus
Source: Gene Ontology annotations
Aspect: biological process
Evidence codes: IEA electronic annotation

Genes annotated directly (1):
- LGALS8 (galectin 8): involved in, IEA

GO term: xenophagy
The selective degradation of intracellular pathogen or some part of an intracellular pathogen (e.g. viral capsid) by macroautophagy.
Identifier: GO:0098792
Parent terms: is a macroautophagy; part of defense response to other organism
